Organism: Mus musculus
Source: Gene Ontology annotations
Aspect: biological process
Evidence codes: IDA direct assay; ISO sequence orthology

Genes annotated directly (2):
- Prmt1 (protein arginine N-methyltransferase 1): acts upstream of or within, IDA PMID:12397599; ISO
- Prmt3 (protein arginine N-methyltransferase 3): involved in, ISO

GO term: peptidyl-arginine methylation, to asymmetrical-dimethyl arginine
The process of methylation of peptidyl-arginine to form peptidyl-N(omega),N(omega)-dimethyl-L-arginine.
Identifier: GO:0019919
Synonyms: peptidyl-arginine methylation, to unsymmetrical-dimethyl arginine
Parent terms: is a peptidyl-arginine omega-N-methylation
